# hsa-miR-3151-5p

Organism: Homo sapiens
Source: DIANA-TarBase v9

Targets supported by HITS-CLIP (1):
- SPTAN1 (spectrin alpha, non-erythrocytic 1)
